Gene set: GOBP_SPERMIDINE_METABOLIC_PROCESS
Species: Mus musculus
Database: MSigDB 2026.2.Mm, GO biological process
Description: spermidine metabolic process
Exact source: GO:0008216

Members (7):
Amd2, Amd1, Sat2, Odc1, Paox, Srm, Dhps
